# Ca Ski

Organism: Homo sapiens
Source: Enrichr library DepMap CRISPR GeneDependency CellLines 2023
Set type: genes whose CRISPR knockout reduces the fitness of a cancer cell line
Resource: https://depmap.org/

Genes (362):
ALG10B, INTS13, EMC1, MRPL46, PRRC2A, DOLK, WDR73, PRUNE1, CHD8, SOWAHC, HSD17B10, ANKRD49, FIS1, SFTA2, NFRKB, UFC1, DPH1, TASOR2, THOC6, KRTAP5-3, MRPL51, HAPLN2, OR4C46, WAPL, HNRNPA1L2,
MRE11, TECR, GEN1, MED19, CYB5R4, TWNK, EAF1, ARHGAP29, PRDX1, SNRNP48, LENG8, BTAF1, NASP, XRCC2, ORC3, PSMG1, POLR1G, PALB2, UBB, TADA2A, FAAP24, LSM12, ELOA, HK2, NSUN4,
MBTPS2, CMIP, NDUFA3, TNPO1, CACYBP, FLII, KRTAP5-1, KLF5, POTEF, NAA35, ZNHIT1, MRPL16, FARS2, AIFM1, SLC25A5, PITRM1, PRDM10, NUP58, EMC6, MPRIP, PBRM1, KIF22, C1D, EARS2, CDC42SE1,
SLX4, MPHOSPH8, HAPSTR1, UBE3A, SETDB1, EIF5B, MED24, MRPL23, YPEL1, C9orf78, LARP4, HSF1, CAND1, FANCI, MCMBP, UBA6, COG4, TRAPPC2L, FANCM, RCOR2, CCDC77, PYURF, KEAP1, CLK2, SLC39A10,
GOLGA6D, HEXIM1, TUBD1, ZNF91, ARNT, E2F1, BRD7, LAMTOR4, CA5A, IKBKG, CIAO2A, TADA1, CSDE1, GOLGA8N, MRPS25, RRAGC, CNOT9, EFR3A, ARHGEF7, H2BC3, FBXO11, KRTAP4-3, STAG1, NSMCE2, CXCL2,
PDCL3, RNF31, PPP6R3, DCP2, PNISR, LYSMD1, ELOF1, BIRC6, OTUB1, TADA3, RBM12, TUBB4B, VEZT, MRPL24, BLM, RNASE13, ENO1, ZER1, RELA, VPS54, SSBP3, ZFC3H1, CUL2, CEP85, ISCA1,
DRICH1, SPTY2D1, KCNJ9, RGPD4, DDA1, TRAF2, ASCC3, CNOT7, TRIM43, VPS36, CTNNA1, SRSF9, KIAA2013, ACSL3, KRTAP4-9, AHR, DYRK1A, PDZK1, STARD7, MRPL17, RAD23B, GGNBP2, CYB5B, PRORP, CEP43,
CBX1, SPICE1, POM121, CNIH2, DDX1, PPP1R1A, DICER1, TP63, NRDC, YAP1, ATP6V0E1, ZNF143, GCN1, USP34, HNRNPA1, CD276, MYBL2, TEAD3, AIP, SHLD2, MRPL47, CWC25, APOOL, MIOS, PDCD5,
CHTF8, CXXC1, CDK8, TSEN34, UFM1, PKN2, NFATC2IP, RNH1, MRPL22, TPRKB, POTEH, GOLGA6L6, SREK1, ATMIN, ATP5MG, WRAP73, MRPS15, MED7, TEAD1, COXFA4, FOXM1, PC, ATP23, C17orf58, ICE2,
PPP1R35, TOX4, CCDC51, ZNF730, SLC2A1, RBM10, SEPSECS, RFWD3, MT2A, ZNF593, E2F3, SREBF1, PTMS, CCNC, KDM8, LMNA, H2AC7, TRMT10C, AARS2, UBE2V1, PTGES3, SLC6A17, CTDNEP1, INTS15, TUBE1,
LIN54, MED25, MUS81, PIK3CA, CATSPER1, QRSL1, AGAP9, IST1, CNOT11, ATXN10, C18ORF21, SLMAP, LLPH, EHMT2, CAMLG, MYO1H, MRPL18, SNRPA, SOCS3, FANCD2, METTL1, OR4A5, PIK3R4, UTP14A, RNF40,
KIF14, SMURF2, TMEM127, NSMCE4A, SETD1B, BRCA2, RNF168, TUFM, NCOA4, UBA5, CD2BP2, IGLON5, RMI2, ADAT3, ASPM, RANBP1, CIP2A, RICTOR, KAT2A, SHC1, GPAT2, GPI, HNRNPH3, KRT33A, FAAP100,
TXNRD1, YEATS2, VPS16, MRPS7, PHF12, OR4D9, PPP6C, MRPS27, LCMT1, SLC25A38, ARID2, LARS2, TAF5L, FOSL1, MRPL28, FAM25A, MRPL52, TBL1XR1, INHBE, PRDX2, NSMCE1, DHX30, ZNF236, ADAT2, SLC3A2,
CEP55, LYRM2, EMC2, GLMN, PPME1, CNN2, RASGRP2, MIX23, NUPR2, MAPK14, JUNB, HSBP1, TRIM33, STAMBP, DPH6, REV3L, GFM1, RIF1, USP18, STX4, COG7, PCM1, AMY2A, MRPS6, INTS14,
GNAQ, SHE, RARS2, RRAGA, ANKRD52, RAB6A, CCDC144A, PSME3, UBE2Z, RTTN, VPS45, POLR3D
